reproductive organ cancer
Homo sapiens, DISEASES (Jensen lab), knowledge channel; confidence from 1 to 5

An organ system cancer that is manifested in the reproductive organs.

Identifier: DOID:193
Synonyms: cancer of reproductive system; malignant reproductive system neoplasm
Parent terms: is a organ system cancer; is a reproductive system disease; is a reproductive system neoplasm
Child terms with annotated genes: female reproductive organ cancer (19); male reproductive organ cancer (36)

Genes annotated directly: confidence 5, MedlinePlus (50):
- AKT1 (AKT serine/threonine kinase 1)
- AR (androgen receptor)
- BARD1 (BRCA1 associated RING domain 1)
- BRCA1 (BRCA1 DNA repair associated)
- BRCA2 (BRCA2 DNA repair associated)
- BRIP1 (BRCA1 interacting DNA helicase 1)
- CD82 (CD82 molecule)
- CDH1 (cadherin 1)
- CHEK2 (checkpoint kinase 2)
- CTNNB1 (catenin beta 1)
- EHBP1 (EH domain binding protein 1)
- ELAC2 (elaC ribonuclease Z 2)
- EP300 (EP300 lysine acetyltransferase)
- EPHB2 (EPH receptor B2)
- EZH2 (enhancer of zeste 2 polycomb repressive complex 2 subunit)
- FGFR2 (fibroblast growth factor receptor 2)
- FGFR4 (fibroblast growth factor receptor 4)
- GNMT (glycine N-methyltransferase)
- HNF1B (HNF1 homeobox B)
- HOXB13 (homeobox B13)
- IGF2 (insulin like growth factor 2)
- ITGA6 (integrin subunit alpha 6)
- KLF6 (KLF transcription factor 6)
- LRP2 (LDL receptor related protein 2)
- MAD1L1 (mitotic arrest deficient 1 like 1)
- MED12 (mediator complex subunit 12)
- MRE11 (MRE11 double strand break repair nuclease)
- MSMB (microseminoprotein beta)
- MSR1 (macrophage scavenger receptor 1)
- MXI1 (MAX interactor 1, dimerization protein)
- NBN (nibrin)
- OPCML (opioid binding protein/cell adhesion molecule like)
- PALB2 (partner and localizer of BRCA2)
- PCNT (pericentrin)
- PIK3CA (phosphatidylinositol-4,5-bisphosphate 3-kinase catalytic subunit alpha)
- PLXNB1 (plexin B1)
- PRKN (parkin RBR E3 ubiquitin protein ligase)
- PTEN (phosphatase and tensin homolog)
- RAD50 (RAD50 double strand break repair protein)
- RAD51C (RAD51 paralog C)
- RAD51D (RAD51 paralog D)
- RNASEL (ribonuclease L)
- SRD5A2 (steroid 5 alpha-reductase 2)
- STAT3 (signal transducer and activator of transcription 3)
- STK11 (serine/threonine kinase 11)
- TGFBR1 (transforming growth factor beta receptor 1)
- TP53 (tumor protein p53)
- WRN (WRN RecQ like helicase)
- WT1 (WT1 transcription factor)
- ZFHX3 (zinc finger homeobox 3)
